Gene list: Human poliovirus 1 Mahoney excised_polyprotein 1..341
Species: Homo sapiens
Database: Enrichr library Virus-Host PPI P-HIPSTer 2020
Set type: human proteins that interact, or are predicted to interact, with a virus or viral protein
Resource: http://phipster.org/

Genes (27):
- YWHAZ (tyrosine 3-monooxygenase/tryptophan 5-monooxygenase activation protein zeta)
- PVR (PVR cell adhesion molecule)
- SRC (SRC proto-oncogene, non-receptor tyrosine kinase)
- STAT1 (signal transducer and activator of transcription 1)
- ICAM5 (intercellular adhesion molecule 5)
- APP (amyloid beta precursor protein)
- SFN (stratifin)
- FN1 (fibronectin 1)
- GRB2 (growth factor receptor bound protein 2)
- NPM1 (nucleophosmin 1)
- YWHAB (tyrosine 3-monooxygenase/tryptophan 5-monooxygenase activation protein beta)
- ICAM1 (intercellular adhesion molecule 1)
- YWHAG (tyrosine 3-monooxygenase/tryptophan 5-monooxygenase activation protein gamma)
- VCAM1 (vascular cell adhesion molecule 1)
- CD55 (CD55 molecule (Cromer blood group))
- YWHAE (tyrosine 3-monooxygenase/tryptophan 5-monooxygenase activation protein epsilon)
- CD46 (CD46 molecule)
- YWHAQ (tyrosine 3-monooxygenase/tryptophan 5-monooxygenase activation protein theta)
- ATP1B1 (ATPase Na+/K+ transporting subunit beta 1)
- ICAM4 (intercellular adhesion molecule 4 (Landsteiner-Wiener blood group))
- ATM (ATM serine/threonine kinase)
- TARS1 (threonyl-tRNA synthetase 1)
- ARHGEF4 (Rho guanine nucleotide exchange factor 4)
- YWHAH (tyrosine 3-monooxygenase/tryptophan 5-monooxygenase activation protein eta)
- STAT3 (signal transducer and activator of transcription 3)
- SELP (selectin P)
- SVEP1 (sushi, von Willebrand factor type A, EGF and pentraxin domain containing 1)
